Set: inso-1
Species: Caenorhabditis elegans
Database: WormEnrichr library PPI Hubs BioGRID 2018
Set type: interaction partners of the named gene

Genes (18):
sdz-38 rpn-1 slfl-5 let-413 pat-12 gei-4 Y42H9AR.1 gst-15 col-119 apc-11 cul-3 psr-1 rabi-1 vab-3 thum-1 crt-1 inso-1 ceh-40
